Gene list: Ras Activation Upon Ca2+ Influx Thru NMDA Receptor R-HSA-442982
Species: Homo sapiens
Database: Enrichr library Reactome 2022
Set type: genes taking part in a curated pathway
Resource: https://reactome.org/download-data

Genes (19):
- RASGRF1 (Ras protein specific guanine nucleotide releasing factor 1)
- GRIN2D (glutamate ionotropic receptor NMDA type subunit 2D)
- DLG1 (discs large MAGUK scaffold protein 1)
- MPP2 (MAGUK p55 scaffold protein 2)
- ACTN2 (actinin alpha 2)
- CAMK2B (calcium/calmodulin dependent protein kinase II beta)
- NRAS (NRAS proto-oncogene, GTPase)
- CAMK2D (calcium/calmodulin dependent protein kinase II delta)
- NEFL (neurofilament light chain)
- RASGRF2 (Ras protein specific guanine nucleotide releasing factor 2)
- MPP3 (MAGUK p55 scaffold protein 3)
- GRIN2B (glutamate ionotropic receptor NMDA type subunit 2B)
- CALM1 (calmodulin 1)
- CAMK2G (calcium/calmodulin dependent protein kinase II gamma)
- CAMK2A (calcium/calmodulin dependent protein kinase II alpha)
- HRAS (HRas proto-oncogene, GTPase)
- LRRC7 (leucine rich repeat containing 7)
- LLGL1 (LLGL scribble cell polarity complex component 1)
- GPRIN1 (G protein regulated inducer of neurite outgrowth 1)
